# SEBOX (SEBOX homeobox)

Organism: Homo sapiens
Source: ChEA3, Enrichr query co-occurrence library
Content: the 300 genes that most often appear with the factor in gene lists submitted for enrichment analysis

Co-occurring genes (299):
EGR1, DLEC1, DUSP12, BHLHE40, PTP4A3, VSIG2, TINAGL1, VTN, NPPC, ATF3, BTG2, NCOA3, FOS, JUN, SERPINB8, JUNB, PPARG, PLPPR3, S100A8, FBF1, CXXC1, PSMA7, ALDH1A1, HECA, ADH7,
ID3, HOOK2, CADPS2, POLR2D, DUSP6, LCN2, TAC1, LGALSL, GADD45G, IER3, TTR, CACNA1A, COLEC11, C3, FMO4, FOSB, CEBPA, THRSP, CA3, EFNA1, CXCL10, LGALS12, DMTF1, CYP1A1, HSPB1,
DDIT4, GADD45B, AURKB, COL1A1, LRIG1, SOCS3, PCDHB16, PXDN, SLC6A2, MYC, GC, NR4A1, S100A9, LPAR1, ZFP36, ICAM1, TUBA8, NR5A1, MRTFA, ID2, FN1, IGFBP1, CDKN1A, PTGDS, CCL2,
NFIL3, FRZB, INMT, RDH5, CHEK2, AGXT, PGAP3, SOX9, PGF, SOAT2, IGF2, NFKBIZ, CPNE1, LOXL2, EGR2, MYCN, PPP1R3C, MAFB, ITIH3, GPD1, TAGLN3, PTGS2, FGG, DPYSL2, CELSR1,
SEPSECS, F5, HMGCS2, PDK4, USP2, LGALS3, CEBPD, RGS2, CXCL2, FGL1, CSRNP1, PPP1R1B, PLK2, MEIS2, CD36, MAP4K5, SGK1, GFAP, S100A6, EFNA2, FOSL2, S100G, IL33, TRIB3, TNC,
MYB, DCN, PLIN4, NEUROD1, THBS1, ID1, RRAGD, MLXIPL, TSC22D3, PHLDA1, GDF15, BCL3, RASD1, CFH, CHD6, FABP5P1, CNTN1, CRYM, ALDOC, EDN1, EPHA3, TESC, NOL6, FGL2, DHX8,
NPTX1, ZFP36L1, KRT18, QPCT, FGF1, RARA, STAT3, GSTA3, CYP21A2, GLUL, LHX2, CEBPB, STMN2, FGFR3, IGF1, HOOK1, HSPB8, ABCC8, PLS1, DDC, SLC13A5, KHSRP, CXCR4, CDH19, FGA,
PKN1, HMOX1, PCP4, ETS2, LRG1, PDPK1, CISH, CPA4, MELTF, MOCOS, EFEMP1, CD14, GATA3, HJV, KLF4, NUPR1, NR1D1, SERPINA10, MME, SLC2A1, BDNF, FGB, KLHDC7A, CPE, LPL,
SOWAHA, WSB1, CHGA, CXCL14, IGFBP6, FKBP5, ABCB1, THBD, SBDS, CCNB2, ESR1, SOX11, SULT1C4, PAEP, EPHX1, SERPING1, PLPP3, ADAM8, IRS2, CAMK2B, SRCIN1, SERPIND1, IFIT3, NHERF1, AOX1,
TGM2, PTGER3, CP, TXNIP, SLC6A12, MLF2, ATF5, RAB34, STK4, SARM1, FADS1, SNCG, FANCA, OSGIN1, SGK3, APOA2, TIFA, STEAP4, LGALS13, GADD45A, ANGPT2, CRYAB, AKAP12, TRPM2, SOCS2,
ARL4D, GRIN2C, FOXQ1, ISL1, GLDC, PIM3, DDR2, PPIAP10, PRKCSH, CCN1, CD9, A2M, CCND2, APOE, SGCG, JUP, OCLN, NOL3, MAP1B, CACNA1S, TNFAIP6, SLC25A25, NNAT, KCNMB3, PON1,
GPX3, C1QTNF1, CD7, SLURP1, ENPP2, BCL6, VIT, GNMT, BTC, KRT80, TPPP, B3GALT2, IGFBP5, UPP2, PROM1, IRF7, SERPINF2, CLU, NELL2, ARID5A, FMOD, G0S2, DHRS3, SEZ6L
